Organism: Homo sapiens
Source: miEAA, NPInter mature

microRNAs (14):
- hsa-miR-495-3p
- hsa-miR-501-3p
- hsa-miR-5688
- hsa-miR-371a-3p
- hsa-miR-708-3p
- hsa-miR-216a-3p
- hsa-miR-1224-3p
- hsa-miR-3139
- hsa-miR-335-3p
- hsa-miR-502-5p
- hsa-miR-28-3p
- hsa-miR-431-5p
- hsa-miR-670-5p
- hsa-miR-615-3p

microRNA set: RP4-622L5.7
